Organism: Mus musculus
Source: miEAA, GO Annotations indirect mature

microRNAs (12):
mmu-miR-149-5p mmu-miR-3066-5p mmu-miR-425-5p mmu-miR-434-3p mmu-miR-1933-3p mmu-miR-9-5p mmu-miR-453 mmu-miR-5101 mmu-miR-204-5p mmu-miR-15a-5p mmu-miR-17-5p mmu-miR-136-5p

microRNA set: mitotic spindle midzone (GO:1990023)
